LINC01804
Homo sapiens, Enrichr library lncHUB lncRNA Co-Expression

Set type: genes whose expression correlates most with the named gene across public RNA-seq samples
Resource: https://amp.pharm.mssm.edu/lnchub/

Genes (100):
- NAA11 (N-alpha-acetyltransferase 11, NatA catalytic subunit)
- NUPR2 (nuclear protein 2, transcriptional regulator)
- BANF1 (barrier to autointegration nuclear assembly factor 1)
- CPSF3 (cleavage and polyadenylation specific factor 3)
- TPTE (transmembrane phosphatase with tensin homology)
- SINHCAF (SIN3-HDAC complex associated factor)
- MEN1 (menin 1)
- XAGE1A (X antigen family member 1A)
- IPO4 (importin 4)
- RCOR2 (REST corepressor 2)
- OTUB1 (OTU deubiquitinase, ubiquitin aldehyde binding 1)
- GARIN5A (golgi associated RAB2 interactor 5A)
- TIMCC (TIM double twin CX3C motif chaperone)
- LAPTM4B (lysosomal protein transmembrane 4 beta)
- MLF1 (myeloid leukemia factor 1)
- GAGE12G (G antigen 12G)
- C1orf232 (chromosome 1 open reading frame 230)
- IRF2BPL (interferon regulatory factor 2 binding protein like)
- C5orf58 (chromosome 5 open reading frame 58)
- APEX1 (apurinic/apyrimidinic endodeoxyribonuclease 1)
- TUBA3C (tubulin alpha 3c)
- ZNF492 (zinc finger protein 492)
- TGIF2 (TGFB induced factor homeobox 2)
- BOLL (boule RNA binding protein)
- CRYGB (crystallin gamma B)
- GAGE12C (G antigen 12C)
- VCX3A (variable charge X-linked 3A)
- ZNRD2 (zinc ribbon domain containing 2)
- M1AP (meiosis 1 associated protein)
- PDIA4 (protein disulfide isomerase family A member 4)
- SPINDOC (spindlin interactor and repressor of chromatin binding)
- SETDB1 (SET domain bifurcated histone lysine methyltransferase 1)
- SOX12 (SRY-box transcription factor 12)
- CT55 (cancer/testis antigen 55)
- SF3B4 (splicing factor 3b subunit 4)
- OR8A1 (olfactory receptor family 8 subfamily A member 1)
- CT45A10 (cancer/testis antigen family 45 member A10)
- BAG6 (BAG cochaperone 6)
- LRRC3B (leucine rich repeat containing 3B)
- NR2F6 (nuclear receptor subfamily 2 group F member 6)
- CATSPERT (catsper channel auxiliary subunit tau)
- XAGE1B (X antigen family member 1B)
- MAGEA10 (MAGE family member A10)
- EHMT2 (euchromatic histone lysine methyltransferase 2)
- MSGN1 (mesogenin 1)
- TEAD2 (TEA domain transcription factor 2)
- VPS72 (vacuolar protein sorting 72 homolog)
- PASD1 (PAS domain containing repressor 1)
- RBM46 (RNA binding motif protein 46)
- VCX (variable charge X-linked)
- CTCFL (CCCTC-binding factor like)
- ZNF280B (zinc finger protein 280B)
- AGBL5 (AGBL carboxypeptidase 5)
- KLHL14 (kelch like family member 14)
- E2F6 (E2F transcription factor 6)
- GAGE1 (G antigen 1)
- DNMT3A (DNA methyltransferase 3 alpha)
- INSL6 (insulin like 6)
- OST4 (oligosaccharyltransferase complex subunit 4, non-catalytic)
- NPAP1 (nuclear pore associated protein 1)
- VCX3B (variable charge X-linked 3B)
- SNRPC (small nuclear ribonucleoprotein polypeptide C)
- PTRHD1 (peptidyl-tRNA hydrolase domain containing 1)
- C2orf68 (chromosome 2 open reading frame 68)
- GPAT2 (glycerol-3-phosphate acyltransferase 2, mitochondrial)
- DPEP3 (dipeptidase 3)
- HDGF (heparin binding growth factor)
- GAGE12D (G antigen 12D)
- VCX2 (variable charge X-linked 2)
- IMPG2 (interphotoreceptor matrix proteoglycan 2)
- PIP5K1A (phosphatidylinositol-4-phosphate 5-kinase type 1 alpha)
- BECN2 (beclin 2)
- OR56A3 (olfactory receptor family 56 subfamily A member 3)
- FGF18 (fibroblast growth factor 18)
- UBAP2L (ubiquitin associated protein 2 like)
- METTL21A (methyltransferase 21A, HSPA lysine)
- C1GALT1C1L (C1GALT1 specific chaperone 1 like)
- RBMY1A1 (RNA binding motif protein Y-linked family 1 member A1)
- CLEC2L (C-type lectin domain family 2 member L)
- SPATA31D1 (SPATA31 subfamily D member 1)
- CCDC166 (coiled-coil domain containing 166)
- CT45A3 (cancer/testis antigen family 45 member A3)
- CLDN6 (claudin 6)
- PRCC (proline rich mitotic checkpoint control factor)
- EMX2 (empty spiracles homeobox 2)
- GAGE2A (G antigen 2A)
- MEX3A (mex-3 RNA binding family member A)
- MEIOC (meiosis specific with coiled-coil domain)
- MAJIN (membrane anchored junction protein)
- RPS17 (ribosomal protein S17)
- GAGE12H (G antigen 12H)
- GTF3C2 (general transcription factor IIIC subunit 2)
- GAGE12E (G antigen 12E)
- GTSF1 (gametocyte specific factor 1)
- ZBTB9 (zinc finger and BTB domain containing 9)
- GAGE10 (G antigen 10)
- DPY30 (dpy-30 histone methyltransferase complex regulatory subunit)
- FAM171A2 (family with sequence similarity 171 member A2)
- ENTREP3 (endosomal transmembrane epsin interactor 3)
- TRIM77 (tripartite motif containing 77)
